Organism: Sus scrofa
Source: Gene Ontology annotations
Aspect: biological process
Evidence codes: IEA electronic annotation

Genes annotated directly (1):
- PI4KA (phosphatidylinositol 4-kinase alpha): involved in, IEA

GO term: reorganization of cellular membranes to establish viral sites of replication
A process in intracellular membranes are reorganized by viral proteins that perturb membrane integrity and can cause an extensive rearrangement of cellular membranes, forming membranous webs, which are thought to be the site of replication or certain viruses, for example the HPV virus.
Identifier: GO:0140754
Parent terms: is a symbiont-mediated perturbation of host membrane
